# juxtaparanode region of axon

Organism: Xenopus tropicalis
Source: Gene Ontology annotations
Aspect: cellular component
Evidence codes: IBA biological aspect of ancestor

A region of an axon near a node of Ranvier that is between the paranode and internode regions.

Genes annotated directly: is active in, IBA (4):
kcna1, kcna2, kcnab1, kcnab2

Identifier: GO:0044224
Synonyms: juxtaparanodal region; juxtaparanode
Parent terms: is a cellular anatomical structure; part of main axon
